Organism: Homo sapiens
Source: Enrichr library ARCHS4 TFs Coexp
Set type: genes whose expression correlates most with the named gene across public RNA-seq samples
Resource: http://amp.pharm.mssm.edu/archs4

Genes (299):
AAMDC, ABCB9, AC007040.11, AC010886.2, AC012454.4, AC016712.1, AC069542.1, AC073065.3, AC083899.1, AC105052.1, AC110926.4, AC111200.2, AC156455.2, ACBD7, ACTR3C, ADAMTS4, ADGRD2, ADGRF4, ADRA1A, AFMID, AL353898.1, AL354828.2, AL590762.6, AMD1P4, ANXA8,
ANXA8L1, AP005901.1, AP006285.1, AP006285.2, AP1S3, AP4S1, ATP1A4, BCL2L14, BNIP3P28, BNIP3P37, BTBD7P1, C17orf75, C1orf167, C2orf81, C2orf92, C4orf36, C5AR2, C6orf132, C6orf141, C8orf34, CA5A, CARD14, CATSPER2, CATSPERG, CCDC150,
CCDC28A-AS1, CCNB3P1, CDH3, CDHR4, CDKL5, CEACAM22P, CFAP74, CFAP92, CFAP97D1, CICP24, CLCA2, CMB9-22P13.1, CNKSR3, COL17A1, COX18, CRX, CTB-134H23.3, CTB-159G17.4, CTC-281F24.3, CTC-539A10.7, CTC-543D15.1, CTD-2521M24.4, CYP3A43, DOCK8-AS1, DSG3,
EHMT1, FAM177A1, FAM197Y7, FAM221A, FBXL18, FBXO27, FBXO36, FER1L5, FGFBP1, FLCN, FLJ42102, FOXL2NB, FRMPD3, FUT2, GEMIN6, GJB2, GJB3, GJB4, GJB5, GPR87, GSDMC, HAP1, HCAR1, HERC2P4, HERC2P5,
HERC2P8, HFE, HMGB1P39, HSPD1P6, HYKK, HYPK, IDO2, IHO1, IL20RB, INGX, IQANK1, IRF6, IZUMO2, KB-1980E6.2, KCNG4, KCNJ5, KCNK6, KIF6, KIR3DX1, KLC3, KLK10, KRT14, KRT17, KRT18P59, KRT5,
KRT6A, KRT6B, LA16C-431H6.6, LAMB3, LDHBP1, LINC02210, LRMDA, LRRC36, LRRC74B, LRTOMT, LYPD5, MARVELD3, MCF2L2, MED15P9, METTL2B, MGC2752, MISO1, MKRN9P, MORN3, MPLKIP, MPV17L, MRPS17P1, MTCO1P25, MTND1P10, MTND4P30,
MYO15A, NEK5, NEK8, NMNAT1, NPFFR1, NUGGC, NUP35, OPA3, OPHN1, OR7D2, ORC6, P2RX5-TAX1BP3, PAQR7, PCDHA9, PCDHB1, PCDHGA6, PDE4C, PDZD7, PERP, PGBD4, PKD1L2, PKP1, PKP3, PLA2G2D, PLPP2,
POLN, PPP1R13L, PPP5D1P, PRKN, PRR19, PRSS27, PRSS40A, PSPN, PTHLH, PTK6, QPCTL, RDH13, RGS12, RHBDL2, RHBG, RILPL1, RIPPLY3, RP1-296G17.3, RP1-34L19.1, RP11-111M22.2, RP11-153I24.5, RP11-15G8.1, RP11-208P4.1, RP11-266I3.1, RP11-270M14.1,
RP11-286N22.8, RP11-2I17.1, RP11-307A17.2, RP11-332O19.2, RP11-339B9.1, RP11-365F18.3, RP11-382D8.5, RP11-430C1.2, RP11-566K19.12, RP11-570L14.1, RP11-586D19.1, RP11-58E21.1, RP11-592N21.1, RP11-597G23.1, RP4-701O16.5, RP5-1000K24.2, RPS6KA5, RPS6P20, RSPH3, S100A14, SACK1F, SERPINB5, SFN, SH2D3A, SLC14A2,
SLC1A6, SLC25A16, SLC26A8, SLC30A2, SLC35E3, SLC36A2, SLC51A, SLC52A1, SLC60A2, SLC9A4, SNRNP35, SPINK9, SPIRE2, STAP2, STMND1, STPG1, SULT1C2, TFAP4, THAP6, TINCR, TLCD2, TMC7, TMEM105, TMEM116, TMEM192,
TMEM213, TMEM40, TMEM52B, TMEM68, TMPRSS11BNL, TNS4, TOGARAM2, TP63, TRIM29, TRIM73, TSLIG3C, TSPAN10, TTLL5, UQCRHL, USE1, USHBP1, WFDC1, WNT7B, WNT9B, XKR9, XPNPEP3, YWHAQP5, ZBTB8A, ZBTB8B, ZC3H8,
ZDHHC24, ZIK1P1, ZNF283, ZNF396, ZNF490, ZNF500, ZNF506, ZNF527, ZNF556, ZNF557, ZNF599, ZNF665, ZNF70, ZNF713, ZNF716, ZNF726, ZNF766, ZNF793, ZNF829, ZNF891, ZNF90P3, ZNF969P, ZNF99, ZSCAN22

Gene list: HES2 human tf ARCHS4 coexpression
